# ACYP1

Organism: Homo sapiens
Source: miEAA, NPInter mature

microRNAs (69):
hsa-miR-664a-3p, hsa-miR-495-3p, hsa-miR-106a-3p, hsa-miR-374a-3p, hsa-miR-329-3p, hsa-miR-29a-3p, hsa-miR-603, hsa-miR-432-3p, hsa-miR-365a-3p, hsa-miR-891b, hsa-miR-616-3p, hsa-miR-548o-3p, hsa-miR-181a-2-3p, hsa-miR-338-3p, hsa-miR-1264, hsa-miR-4303, hsa-miR-143-3p, hsa-miR-362-3p, hsa-miR-548d-3p, hsa-miR-7-2-3p, hsa-miR-590-3p, hsa-miR-1179, hsa-miR-617, hsa-miR-450a-5p, hsa-miR-122-3p,
hsa-miR-4289, hsa-miR-576-3p, hsa-miR-1972, hsa-miR-3169, hsa-miR-3181, hsa-miR-561-3p, hsa-miR-651-5p, hsa-miR-3164, hsa-miR-570-3p, hsa-miR-302a-3p, hsa-miR-216b-5p, hsa-miR-33b-3p, hsa-miR-521, hsa-miR-33a-3p, hsa-miR-573, hsa-miR-1267, hsa-miR-653-5p, hsa-miR-200b-3p, hsa-miR-3117-3p, hsa-miR-148b-3p, hsa-miR-200a-3p, hsa-miR-885-3p, hsa-miR-3168, hsa-miR-622, hsa-miR-335-3p,
hsa-miR-374b-3p, hsa-miR-1282, hsa-miR-1323, hsa-miR-548f-3p, hsa-miR-10a-3p, hsa-miR-448, hsa-miR-450b-3p, hsa-miR-337-3p, hsa-miR-3187-3p, hsa-miR-548x-3p, hsa-miR-877-3p, hsa-miR-15a-3p, hsa-miR-498-5p, hsa-miR-126-3p, hsa-miR-548e-3p, hsa-miR-497-3p, hsa-miR-548a-3p, hsa-miR-3190-5p, hsa-miR-377-3p
